T helper, large intestine
Homo sapiens, Human Reference Atlas ASCT+B tables

Located in: dermal skin-associated lymphoid tissue; subcutaneous skin-associated lymphoid tissue
Organ: large intestine

Gene markers (3):
CD3 CD4 CD8A

Protein markers (3):
- CD3
- CD4 (CD4 molecule)
- CD8A (CD8 subunit alpha)
